THAP9 human tf ARCHS4 coexpression
Homo sapiens, Enrichr library ARCHS4 TFs Coexp

Set type: genes whose expression correlates most with the named gene across public RNA-seq samples
Resource: http://amp.pharm.mssm.edu/archs4

Genes (299):
ABHD1, AC009120.8, AC073551.1, AC079834.1, AC093107.7, AC104304.4, ACADSB, ADAM3A, AGBL4, AL360294.1, AL928654.7, ALOX12P2, AMN1, AMZ2P1, ANKRD46, APBA3, ARHGAP19-SLIT1, ARSG, AS3MT, ATP6V1G1P7, BANF1P1, BARD1, BCAS2, BEST3, BNIP3P17,
BTF3L4, BYSL, C12orf60, C17orf58, C18orf54, C1orf174, C2orf68, C5orf34, C9orf85, CAMLG, CARD16, CBR4, CBX5, CCDC138, CCDC157, CCDC74BP1, CCN6, CCNB2, CCT4, CCT6A, CCT8, CDADC1, CDC23, CEP152, CEP83,
CFAP92, CH507-9B2.9, CHD7, CHD9, CHRM5, CHRNA5, CIART, CLOCK, CRIPTO3, CSE1L, CSNK1A1, CTD-2554C21.2, CTSC, DCAF13, DCD, DCP2, DCUN1D1, DDIAS, DESI2, DMC1, DMRT3, DRC8, EDRF1, EEF1A1P31, EIF1B,
EIF2S2P5, EIF4E, EIF4EP2, ELMOD3, ETNK1, FAAP24, FAM9B, FANCL, FDFT1, FER1L5, FGFBP2, FIGNL1, FUBP1, FUNDC2, GALNTL5, GALR1, GEMIN2, GINS3, GPBP1, GPR173, GPR83, GS1-124K5.12, H2AZ1, HACD3, HAUS3,
HAUS8, HCST, HDAC2, HDHD2, HMGB1, HMGB1P27, HNRNPDL, HNRNPH2, HSP90AB4P, IDH1, IDI1, IFT74, ILF2, INO80D, KBTBD6, KCNN1, KIF18A, LCMT1, LDHB, LL0XNC01-240C2.1, LTN1, MAD2L1, MAK, MAT2A, MED6,
METTL17, MIR1915HG, MLF1, MMS22L, MORF4L1, MRPL39, MRPL42, MRPL57, MSH2, MSH6, MSMO1, MTCO1P2, MTND4P15, MTX3, MYBL1, NACA, NACAP5, NAE1, NAF1, NANOG, NANOS1, NBPF3, NDUFS4, NECAP1P2, NR6A1,
NRF1, NUDT11, NUDT15, NUDT21, NUP37, NUP54, OR10V3P, OR7D2, ORC3, PABIR3, PACRGL, PAFAH1B2, PARGP1, PARPBP, PCDHB16, PIAS1, PIDD1, PIK3R4, PJA1, PKD1L2, PMS1, POLQ, POLR2D, POLR3C, PPID,
PPIL4, PPIP5K2, PSMA3, PSPH, PTBP2, PWP1, QTRT2, RAB18, RAB3IP, RAE1, RANBP6, RBBP4, RBL1, RBMX, RFX2, RO60, RP1-164F3.8, RP1-278E11.3, RP11-153M7.3, RP11-174O3.1, RP11-33B1.1, RP11-345I18.4, RP11-347C12.12, RP11-402J6.3, RP11-465N4.2,
RP11-570G20.1, RP11-613H2.2, RP11-64C12.3, RP11-762H8.2, RP11-829H16.5, RP11-89K11.1, RP11-956A19.1, RP3-509L4.3, RP4-791C19.1, RP5-1063M23.3, RP9, RPL15P3, RPL23, RPL31P63, RPL36AP21, RPL5P26, RPL5P34, RPL7AP31, RPS20P10, RPS23P2, RPS3AP3, RPS6P20, RSPRY1, SBNO1, SENP6,
SGO2, SINHCAF, SKA3, SKP1, SLC39A9, SLC5A8, SMARCAD1, SNRPE, SNX15, SNX27, SNX29P2, SRP9, SRSF3, SS18, SSBP2, SUGT1, SUMO1, SUMO2, SWSAP1, TAF7, TAPBP, TCP1, THAP2, TM7SF3, TMEM200B,
TMEM256P2, TMEM68, TMPRSS11CP, TRDC, TRDMT1, TRIM73, TSEN2, TSN, TSPAN6, TTC8, TTK, TUBD1, TUBE1, UBE2G1, UBE2G2, UBE2N, UBE2V2, UBE3D, UNC50, USP28, VMA21, WBP1L, WDHD1, WDR83, ZBED5,
ZC3HC1, ZDHHC23, ZNF195, ZNF22, ZNF227, ZNF253, ZNF254, ZNF257, ZNF268, ZNF273, ZNF286B, ZNF429, ZNF440, ZNF470, ZNF518A, ZNF568, ZNF616, ZNF677, ZNF681, ZNF714, ZNF730, ZNF782, ZNF790, ZNF826P
